# PMC7553275-ppat.1008851.s008.xlsx-UP Ehec Genes overlap-Common To Ileum And Colon

Organism: Homo sapiens
Source: Enrichr library Rummagene signatures
Set type: gene sets mined from supplementary tables of open-access papers
Resource: https://rummagene.com/

Labelled up (19):
- ALDOA (aldolase, fructose-bisphosphate A)
- C2CD4A (C2 calcium dependent domain containing 4A)
- CDA (cytidine deaminase)
- CNN3 (calponin 3)
- COPE (coat protein complex I subunit epsilon)
- CST3 (cystatin C)
- CTSD (cathepsin D)
- CX3CL1 (C-X3-C motif chemokine ligand 1)
- CXCL1 (C-X-C motif chemokine ligand 1)
- CXCL2 (C-X-C motif chemokine ligand 2)
- CXCL3 (C-X-C motif chemokine ligand 3)
- GABARAPL2 (GABA type A receptor associated protein like 2)
- GSTP1 (glutathione S-transferase pi 1)
- GUCA2A (guanylate cyclase activator 2A)
- LURAP1L (leucine rich adaptor protein 1 like)
- PPP1R14D (protein phosphatase 1 regulatory inhibitor subunit 14D)
- REG4 (regenerating family member 4)
- RPL18 (ribosomal protein L18)
- TFF3 (trefoil factor 3)

Study: PMC7553275
